microRNA set: telomerase RNA binding (GO:0070034)
Species: Homo sapiens
Database: miEAA, GO Annotations indirect mature

microRNAs (568):
hsa-let-7a-2-3p, hsa-let-7a-3p, hsa-let-7a-5p, hsa-let-7b-3p, hsa-let-7b-5p, hsa-let-7c-3p, hsa-let-7d-3p, hsa-let-7e-5p, hsa-let-7f-1-3p, hsa-let-7f-2-3p, hsa-let-7g-3p, hsa-miR-1-3p, hsa-miR-1-5p, hsa-miR-101-3p, hsa-miR-106a-5p, hsa-miR-106b-3p, hsa-miR-106b-5p, hsa-miR-10a-5p, hsa-miR-1182, hsa-miR-1185-1-3p, hsa-miR-1185-2-3p, hsa-miR-1203, hsa-miR-1205, hsa-miR-1206, hsa-miR-1207-5p,
hsa-miR-122-5p, hsa-miR-1226-3p, hsa-miR-1231, hsa-miR-1233-5p, hsa-miR-1234-3p, hsa-miR-1236-5p, hsa-miR-124-3p, hsa-miR-1245b-3p, hsa-miR-1247-3p, hsa-miR-1255a, hsa-miR-1255b-5p, hsa-miR-125b-5p, hsa-miR-1262, hsa-miR-1266-5p, hsa-miR-1267, hsa-miR-1270, hsa-miR-1273h-5p, hsa-miR-1276, hsa-miR-1277-5p, hsa-miR-1278, hsa-miR-128-3p, hsa-miR-1281, hsa-miR-1285-3p, hsa-miR-1286, hsa-miR-129-5p,
hsa-miR-1295b-3p, hsa-miR-1298-5p, hsa-miR-1301-5p, hsa-miR-1304-3p, hsa-miR-1306-5p, hsa-miR-1307-3p, hsa-miR-130a-5p, hsa-miR-130b-5p, hsa-miR-1323, hsa-miR-134-5p, hsa-miR-136-3p, hsa-miR-138-5p, hsa-miR-139-3p, hsa-miR-142-5p, hsa-miR-143-3p, hsa-miR-143-5p, hsa-miR-144-3p, hsa-miR-146a-3p, hsa-miR-1470, hsa-miR-148b-3p, hsa-miR-149-3p, hsa-miR-149-5p, hsa-miR-150-5p, hsa-miR-151a-5p, hsa-miR-153-5p,
hsa-miR-155-5p, hsa-miR-15a-3p, hsa-miR-16-1-3p, hsa-miR-16-5p, hsa-miR-17-5p, hsa-miR-181a-5p, hsa-miR-181b-5p, hsa-miR-181c-5p, hsa-miR-181d-5p, hsa-miR-183-3p, hsa-miR-183-5p, hsa-miR-185-5p, hsa-miR-186-5p, hsa-miR-18a-3p, hsa-miR-190a-3p, hsa-miR-192-5p, hsa-miR-193b-3p, hsa-miR-196a-3p, hsa-miR-196b-3p, hsa-miR-197-3p, hsa-miR-198, hsa-miR-19a-3p, hsa-miR-19b-3p, hsa-miR-202-3p, hsa-miR-202-5p,
hsa-miR-2053, hsa-miR-208a-5p, hsa-miR-208b-5p, hsa-miR-20a-5p, hsa-miR-20b-5p, hsa-miR-2113, hsa-miR-2116-3p, hsa-miR-2117, hsa-miR-215-5p, hsa-miR-218-5p, hsa-miR-219b-3p, hsa-miR-222-3p, hsa-miR-224-5p, hsa-miR-2276-5p, hsa-miR-23a-3p, hsa-miR-23b-3p, hsa-miR-23c, hsa-miR-24-3p, hsa-miR-2467-3p, hsa-miR-25-3p, hsa-miR-2682-3p, hsa-miR-26a-5p, hsa-miR-26b-5p, hsa-miR-27b-3p, hsa-miR-28-5p,
hsa-miR-2861, hsa-miR-302a-3p, hsa-miR-302b-3p, hsa-miR-302b-5p, hsa-miR-302c-3p, hsa-miR-302d-3p, hsa-miR-302d-5p, hsa-miR-302e, hsa-miR-302f, hsa-miR-3064-5p, hsa-miR-30a-3p, hsa-miR-30a-5p, hsa-miR-30b-3p, hsa-miR-30b-5p, hsa-miR-30c-1-3p, hsa-miR-30c-2-3p, hsa-miR-30c-5p, hsa-miR-30d-3p, hsa-miR-30d-5p, hsa-miR-30e-3p, hsa-miR-30e-5p, hsa-miR-3118, hsa-miR-3120-5p, hsa-miR-3122, hsa-miR-3123,
hsa-miR-3133, hsa-miR-3135b, hsa-miR-3136-5p, hsa-miR-3139, hsa-miR-3154, hsa-miR-3155a, hsa-miR-3155b, hsa-miR-3157-5p, hsa-miR-3161, hsa-miR-3163, hsa-miR-3164, hsa-miR-3165, hsa-miR-3183, hsa-miR-3187-5p, hsa-miR-3194-3p, hsa-miR-3199, hsa-miR-32-5p, hsa-miR-320a-3p, hsa-miR-320e, hsa-miR-324-3p, hsa-miR-328-5p, hsa-miR-329-3p, hsa-miR-329-5p, hsa-miR-330-3p, hsa-miR-330-5p,
hsa-miR-331-3p, hsa-miR-335-5p, hsa-miR-337-3p, hsa-miR-340-5p, hsa-miR-342-3p, hsa-miR-346, hsa-miR-34a-3p, hsa-miR-34a-5p, hsa-miR-3605-5p, hsa-miR-3611, hsa-miR-3613-3p, hsa-miR-362-3p, hsa-miR-3620-3p, hsa-miR-363-3p, hsa-miR-3652, hsa-miR-365a-5p, hsa-miR-365b-5p, hsa-miR-3662, hsa-miR-3665, hsa-miR-3668, hsa-miR-367-5p, hsa-miR-3675-3p, hsa-miR-3678-3p, hsa-miR-3682-3p, hsa-miR-3685,
hsa-miR-3689a-3p, hsa-miR-3689b-3p, hsa-miR-3689c, hsa-miR-3714, hsa-miR-371a-5p, hsa-miR-372-3p, hsa-miR-373-3p, hsa-miR-376a-2-5p, hsa-miR-376a-3p, hsa-miR-376b-3p, hsa-miR-377-3p, hsa-miR-377-5p, hsa-miR-378a-5p, hsa-miR-380-3p, hsa-miR-383-3p, hsa-miR-384, hsa-miR-3913-5p, hsa-miR-3916, hsa-miR-3919, hsa-miR-3924, hsa-miR-3941, hsa-miR-3942-3p, hsa-miR-3945, hsa-miR-410-3p, hsa-miR-422a,
hsa-miR-4265, hsa-miR-4277, hsa-miR-4279, hsa-miR-4282, hsa-miR-4284, hsa-miR-4287, hsa-miR-4288, hsa-miR-4296, hsa-miR-4311, hsa-miR-4317, hsa-miR-4322, hsa-miR-4323, hsa-miR-4326, hsa-miR-4330, hsa-miR-4418, hsa-miR-4423-5p, hsa-miR-4428, hsa-miR-4430, hsa-miR-4432, hsa-miR-4434, hsa-miR-4438, hsa-miR-4439, hsa-miR-4456, hsa-miR-4457, hsa-miR-4469,
hsa-miR-4470, hsa-miR-4476, hsa-miR-4485-5p, hsa-miR-4501, hsa-miR-450a-1-3p, hsa-miR-4511, hsa-miR-4513, hsa-miR-4516, hsa-miR-4517, hsa-miR-452-3p, hsa-miR-4524a-3p, hsa-miR-4531, hsa-miR-4533, hsa-miR-4536-3p, hsa-miR-4539, hsa-miR-454-5p, hsa-miR-455-3p, hsa-miR-4638-5p, hsa-miR-4641, hsa-miR-4648, hsa-miR-4654, hsa-miR-4659a-3p, hsa-miR-4659b-3p, hsa-miR-466, hsa-miR-4663,
hsa-miR-4667-3p, hsa-miR-4668-3p, hsa-miR-4668-5p, hsa-miR-4672, hsa-miR-4676-5p, hsa-miR-4679, hsa-miR-4680-5p, hsa-miR-4681, hsa-miR-4684-5p, hsa-miR-4685-3p, hsa-miR-4698, hsa-miR-4699-5p, hsa-miR-4701-3p, hsa-miR-4712-3p, hsa-miR-4713-5p, hsa-miR-4717-5p, hsa-miR-4722-5p, hsa-miR-4723-3p, hsa-miR-4724-5p, hsa-miR-4727-5p, hsa-miR-4728-3p, hsa-miR-4728-5p, hsa-miR-4731-5p, hsa-miR-4733-3p, hsa-miR-4736,
hsa-miR-4738-3p, hsa-miR-4743-5p, hsa-miR-4747-3p, hsa-miR-4747-5p, hsa-miR-4753-3p, hsa-miR-4755-5p, hsa-miR-4758-3p, hsa-miR-4759, hsa-miR-4761-3p, hsa-miR-4765, hsa-miR-4766-5p, hsa-miR-4769-3p, hsa-miR-4769-5p, hsa-miR-4770, hsa-miR-4772-3p, hsa-miR-4773, hsa-miR-4789-5p, hsa-miR-484, hsa-miR-485-3p, hsa-miR-490-3p, hsa-miR-493-3p, hsa-miR-495-3p, hsa-miR-498-5p, hsa-miR-499a-5p, hsa-miR-5000-5p,
hsa-miR-5006-3p, hsa-miR-5007-3p, hsa-miR-5008-5p, hsa-miR-500a-5p, hsa-miR-501-3p, hsa-miR-501-5p, hsa-miR-5010-3p, hsa-miR-5011-5p, hsa-miR-502-3p, hsa-miR-504-3p, hsa-miR-505-5p, hsa-miR-507, hsa-miR-508-5p, hsa-miR-5089-5p, hsa-miR-509-3-5p, hsa-miR-509-5p, hsa-miR-5090, hsa-miR-5094, hsa-miR-5100, hsa-miR-512-3p, hsa-miR-512-5p, hsa-miR-517a-3p, hsa-miR-517b-3p, hsa-miR-517c-3p, hsa-miR-5189-5p,
hsa-miR-5193, hsa-miR-5196-5p, hsa-miR-519d-3p, hsa-miR-520a-3p, hsa-miR-520b-3p, hsa-miR-520c-3p, hsa-miR-520d-3p, hsa-miR-520e-3p, hsa-miR-520g-3p, hsa-miR-520h, hsa-miR-521, hsa-miR-526b-3p, hsa-miR-532-3p, hsa-miR-532-5p, hsa-miR-539-3p, hsa-miR-539-5p, hsa-miR-541-3p, hsa-miR-544a, hsa-miR-548ae-3p, hsa-miR-548aj-3p, hsa-miR-548aj-5p, hsa-miR-548aq-3p, hsa-miR-548at-5p, hsa-miR-548av-3p, hsa-miR-548c-3p,
hsa-miR-548e-5p, hsa-miR-548f-5p, hsa-miR-548g-3p, hsa-miR-548g-5p, hsa-miR-548o-3p, hsa-miR-548p, hsa-miR-548x-3p, hsa-miR-548x-5p, hsa-miR-551b-5p, hsa-miR-555, hsa-miR-557, hsa-miR-5579-5p, hsa-miR-5580-3p, hsa-miR-5589-3p, hsa-miR-5589-5p, hsa-miR-5590-3p, hsa-miR-5683, hsa-miR-5688, hsa-miR-5689, hsa-miR-5691, hsa-miR-5692a, hsa-miR-5696, hsa-miR-5698, hsa-miR-570-3p, hsa-miR-5703,
hsa-miR-5704, hsa-miR-575, hsa-miR-577, hsa-miR-578, hsa-miR-579-3p, hsa-miR-583, hsa-miR-584-3p, hsa-miR-597-3p, hsa-miR-603, hsa-miR-606, hsa-miR-6070, hsa-miR-6071, hsa-miR-6077, hsa-miR-6083, hsa-miR-6086, hsa-miR-6088, hsa-miR-6089, hsa-miR-612, hsa-miR-615-3p, hsa-miR-619-5p, hsa-miR-620, hsa-miR-625-3p, hsa-miR-625-5p, hsa-miR-627-3p, hsa-miR-632,
hsa-miR-640, hsa-miR-642a-3p, hsa-miR-642a-5p, hsa-miR-642b-3p, hsa-miR-649, hsa-miR-6499-3p, hsa-miR-6501-5p, hsa-miR-6502-5p, hsa-miR-6503-3p, hsa-miR-6504-3p, hsa-miR-6505-3p, hsa-miR-6506-5p, hsa-miR-6507-5p, hsa-miR-6511b-5p, hsa-miR-6512-3p, hsa-miR-6513-5p, hsa-miR-6515-3p, hsa-miR-6516-3p, hsa-miR-654-5p, hsa-miR-655-5p, hsa-miR-661, hsa-miR-664b-3p, hsa-miR-6720-5p, hsa-miR-6721-5p, hsa-miR-6730-3p,
hsa-miR-6731-5p, hsa-miR-6732-3p, hsa-miR-6736-5p, hsa-miR-6738-3p, hsa-miR-6740-3p, hsa-miR-6741-3p, hsa-miR-6749-5p, hsa-miR-6758-5p, hsa-miR-6759-3p, hsa-miR-6759-5p, hsa-miR-6760-3p, hsa-miR-6769b-3p, hsa-miR-6770-5p, hsa-miR-6771-3p, hsa-miR-6774-5p, hsa-miR-6775-5p, hsa-miR-6776-3p, hsa-miR-6778-5p, hsa-miR-6779-5p, hsa-miR-6780a-5p, hsa-miR-6781-3p, hsa-miR-6783-5p, hsa-miR-6785-5p, hsa-miR-6788-5p, hsa-miR-6790-3p,
hsa-miR-6791-3p, hsa-miR-6792-5p, hsa-miR-6795-5p, hsa-miR-6796-5p, hsa-miR-6799-5p, hsa-miR-6805-3p, hsa-miR-6807-5p, hsa-miR-6808-5p, hsa-miR-6809-3p, hsa-miR-6811-5p, hsa-miR-6812-3p, hsa-miR-6817-3p, hsa-miR-6817-5p, hsa-miR-6819-3p, hsa-miR-6820-3p, hsa-miR-6821-3p, hsa-miR-6824-5p, hsa-miR-6828-3p, hsa-miR-6829-3p, hsa-miR-6830-5p, hsa-miR-6835-3p, hsa-miR-6845-3p, hsa-miR-6849-3p, hsa-miR-6855-3p, hsa-miR-6856-3p,
hsa-miR-6856-5p, hsa-miR-6857-3p, hsa-miR-6858-3p, hsa-miR-6860, hsa-miR-6867-3p, hsa-miR-6872-3p, hsa-miR-6873-3p, hsa-miR-6875-3p, hsa-miR-6876-5p, hsa-miR-6877-3p, hsa-miR-6878-5p, hsa-miR-6881-3p, hsa-miR-6883-3p, hsa-miR-6883-5p, hsa-miR-6885-3p, hsa-miR-6885-5p, hsa-miR-6887-5p, hsa-miR-6888-3p, hsa-miR-6888-5p, hsa-miR-6890-3p, hsa-miR-6892-3p, hsa-miR-6893-5p, hsa-miR-7-1-3p, hsa-miR-7-2-3p, hsa-miR-7-5p,
hsa-miR-708-5p, hsa-miR-7106-5p, hsa-miR-7107-5p, hsa-miR-7109-5p, hsa-miR-7110-3p, hsa-miR-7111-3p, hsa-miR-7112-3p, hsa-miR-7112-5p, hsa-miR-7113-3p, hsa-miR-7151-3p, hsa-miR-7159-3p, hsa-miR-7160-5p, hsa-miR-7162-3p, hsa-miR-744-3p, hsa-miR-744-5p, hsa-miR-766-3p, hsa-miR-766-5p, hsa-miR-769-3p, hsa-miR-7850-5p, hsa-miR-7977, hsa-miR-8052, hsa-miR-8063, hsa-miR-8077, hsa-miR-8080, hsa-miR-8085,
hsa-miR-8087, hsa-miR-8485, hsa-miR-873-5p, hsa-miR-877-3p, hsa-miR-887-5p, hsa-miR-888-3p, hsa-miR-888-5p, hsa-miR-92a-3p, hsa-miR-92b-3p, hsa-miR-93-5p, hsa-miR-935, hsa-miR-939-3p, hsa-miR-940, hsa-miR-942-3p, hsa-miR-944, hsa-miR-95-5p, hsa-miR-96-5p, hsa-miR-98-3p
